Gene list: GOBP_GLYCINE_TRANSPORT
Species: Homo sapiens
Database: MSigDB 2026.2.Hs, GO biological process
Description: glycine transport
Exact source: GO:0015816

Members (20):
RGS2 RGS4 SLC25A38 SLC32A1 SLC36A1 SLC36A2 SLC36A3 SLC38A1 SLC38A2 SLC38A4 SLC38A5 SLC6A14 SLC6A17 SLC6A19 SLC6A20 SLC6A5 SLC6A7 SLC6A9 SLC7A10 SLC7A8
